quinone reductase (NADPH) activity
Xenopus laevis, Gene Ontology annotations

Catalysis of the reaction: 2 a quinone + NADPH + H+ = 2 a 1,4-benzosemiquinone + NADP+.

Identifier: GO:0003960
Synonyms: NADPH:quinone reductase activity
Parent terms: is a NADPH dehydrogenase activity; is a oxidoreductase activity, acting on NAD(P)H, quinone or similar compound as acceptor
Aspect: molecular function
Evidence codes: IEA electronic annotation

Genes annotated directly (1):
- cryz.L (crystallin zeta L homeolog): enables, IEA
